Gene list: PERCENTAGE GAS TRAPPING
Species: Homo sapiens
Database: Enrichr library GWAS Catalog 2025
Set type: genes mapped to variants associated with a trait
Resource: https://www.ebi.ac.uk/gwas

Genes (11):
- BAMBI (BMP and activin membrane bound inhibitor)
- NTN1 (netrin 1)
- PAX7 (paired box 7)
- CSMD1 (CUB and Sushi multiple domains 1)
- ANKRD46 (ankyrin repeat domain 46)
- DLC1 (DLC1 Rho GTPase activating protein)
- MACROD2 (mono-ADP ribosylhydrolase 2)
- OR9G4 (olfactory receptor family 9 subfamily G member 4)
- AGER (advanced glycosylation end-product specific receptor)
- SP1 (Sp1 transcription factor)
- MRPL14 (mitochondrial ribosomal protein L14)
